neuritis
Homo sapiens, Harmonizome dataset DISEASES Text-mining Gene-Disease Association Evidence Scores

Set type: disease
Association: gene-disease associations from automated text-mining of biomedical literature
Measurement: association by text-mining

Genes (154):
PMP2, MBP, EDA, AIF1, MLLT1, CD4, SCGB3A1, GLDN, MPO, FOXP3, MAG, CHST1, CNKSR2, NGF, PRTN3, NELFCD, NFASC, C6, TNF, TNFRSF1A, FEZ1, KLRB1, TGFB1, AEN, NTN4,
TTC12, IL1B, CCL2, PPP1R14A, CXCL10, CCL3, IL17A, CCR2, CYSLTR1, NOTCH1, SEPTIN9, DEFA3, PMP22, MMP9, UNC5A, NGFR, ATP2B2, ICAM1, CRLF1, FOXQ1, FABP9, CD68, CHST3, PDCD1, ITGA6,
PITPNM1, PLD1, GSAP, NTN1, HLA-E, CST7, AFF2, NDUFB8, PKD2L1, P2RX4, MBD1, GAP43, CRNN, VCAM1, IFNB1, ACP2, SLC25A18, LTA, HLA-B, CD276, NCF1C, MAP2, MYBPC1, NGDN, CCL5,
HVCN1, INS, EN2, BCHE, CXCR3, RBP3, MARCHF7, IL18, GJB6, GDNF, NCF1, MOG, IL2RA, HSPG2, FANCB, PTGS2, CX3CR1, IL2, BLOC1S6, SZRD1, CD40, BDNF, SDHD, CPOX, NRCAM,
CD5, TARDBP, ASPN, ADRA2A, CFL1, IL16, IL4, OR10A4, ECI1, CARTPT, GAB2, ABCC3, NSF, CD48, DPT, ALB, PRODH, MBTPS1, CD80, APOE, IL10, SPP1, STAB2, HMGA2, SEPSECS,
ACHE, IL12B, TRPV1, DHODH, TJP1, S100B, RHOB, SP6, PLA2G1B, BMP2, TNFRSF1B, IGLV2-14, EIF2AK3, SMUG1, HLA-DRB4, FOXL2, TRIM21, RRM1, CRP, IDH2, CD27, IDH1, FBXL20, MS4A2, CD79A,
SERPINC1, TNFSF13B, NF2, IL5
